Organism: Escherichia coli K-12
Source: Gene Ontology annotations
Aspect: biological process
Evidence codes: IMP mutant phenotype

Genes annotated directly (1):
- alkB (DNA oxidative demethylase): involved in, IMP PMID:6337994

GO term: response to methyl methanesulfonate
Any process that results in a change in state or activity of a cell or an organism (in terms of movement, secretion, enzyme production, gene expression, etc.) as a result of a methyl methanesulfonate (MMS) stimulus.
Identifier: GO:0072702
Synonyms: response to MMS
Parent terms: is a response to oxygen-containing compound
